# negative regulation of telomeric D-loop disassembly

Organism: Homo sapiens
Source: Gene Ontology annotations
Aspect: biological process
Evidence codes: IBA biological aspect of ancestor; IDA direct assay; IEA electronic annotation

Any process that stops, prevents or reduces the frequency, rate or extent of telomeric D-loop disassembly.

Genes annotated directly (2):
- TERF1 (telomeric repeat binding factor 1): involved in, IDA PMID:15200954; IBA; IEA
- TERF2 (telomeric repeat binding factor 2): involved in, IDA PMID:15200954; IBA; IEA

Identifier: GO:1905839
Synonyms: down regulation of telomeric D-loop disassembly; down-regulation of telomeric D-loop disassembly; downregulation of telomeric D-loop disassembly
Parent terms: is a negative regulation of telomeric loop disassembly; is a regulation of telomeric D-loop disassembly
Regulates: negatively regulates telomeric D-loop disassembly
